# PMC7093020 F2

Organism: Homo sapiens
Source: Enrichr library PFOCR Pathways 2023
Set type: genes read from a pathway figure of a published paper
Resource: https://pfocr.wikipathways.org/

Genes (10):
EGF, EGFR, IL18, SMAD1, SMAD2, SMAD3, SMAD4, SMAD7, SMURF2, TGFA

Study: PMC7093020
